regulation of epithelial to mesenchymal transition (GO:0010717)
Rattus norvegicus, miEAA, GO Annotations indirect mature

microRNAs (1):
- rno-miR-21-5p
